Organism: Gallus gallus
Source: Gene Ontology annotations
Aspect: biological process
Evidence codes: IEA electronic annotation

Genes annotated directly: involved in, IEA (7):
KCNQ1 MFSD8 ANO1 SLC26A7 SLC5A8 SLC5A5 SLC26A4

Further genes annotated to more specific terms (1):
SLC5A6

GO term: iodide transport
The directed movement of iodide into, out of or within a cell, or between cells, by means of some agent such as a transporter or pore.
Identifier: GO:0015705
Parent terms: is a monoatomic anion transport; is a inorganic anion transport
Child terms with annotated genes: iodide transmembrane transport (2)
